Disease: linear skin defects with multiple congenital anomalies 1
Species: Drosophila melanogaster
Database: Alliance of Genome Resources disease annotations
Description: A syndromic microphthalmia characterized by unilateral or bilateral microphthalmia and linear skin defects on the face and neck in females and in utero lethality in males that has material basis in heterozygous or hemizygous mutation in the HCCS gene on chromosome Xp22.2.
Identifier: DOID:0111808
Synonyms: LSDMCA1; MCOPS7; microphthalmia, dermal aplasia, and sclerocornea; microphthalmia-dermal aplasia-sclerocornea syndrome; microphthalmia with linear skin defect syndrome; microphthalmia with linear skin lesions syndrome
Parent terms: is a X-linked dominant disease; is a syndromic microphthalmia; is a MLS syndrome
Evidence codes: IEA electronic annotation

Associated genes (1):
- Cchl (Cytochrome c heme lyase): implicated via orthology, IEA based on HCCS (Hsa)
